GO term: vacuolar transmembrane transport
Species: Bos taurus
Database: Gene Ontology annotations
Description: The process in which a solute is transported from one side of the vacuolar membrane to the other.
Identifier: GO:0034486
Synonyms: vacuolar membrane transport
Parent terms: is a transmembrane transport
Child terms with annotated genes: amino acid transmembrane export from vacuole (3); zinc ion import into lysosome (3); purine nucleotide import into lysosome (1); transmembrane transport from lysosomal lumen to cytosol (1)
Aspect: biological process
Evidence codes: IBA biological aspect of ancestor; IEA electronic annotation

Genes annotated directly (2):
- SLC46A3 (solute carrier family 46 member 3): involved in, IEA; IBA
- CTNS (cystinosin, lysosomal cystine transporter): involved in, IBA

Further genes annotated to more specific terms (8):
- SLC17A9 (solute carrier family 17 member 9)
- SLC30A4 (solute carrier family 30 member 4)
- SLC15A4 (solute carrier family 15 member 4)
- SLC30A2 (solute carrier family 30 member 2)
- MFSD1 (major facilitator superfamily domain containing 1)
- TMEM44 (transmembrane protein 44)
- SLC66A1 (solute carrier family 66 member 1)
- SLC30A3 (solute carrier family 30 member 3)
